Organism: Homo sapiens
Source: miEAA, NPInter mature

microRNAs (81):
- hsa-miR-101-3p
- hsa-miR-1183
- hsa-miR-124-3p
- hsa-miR-126-3p
- hsa-miR-128-3p
- hsa-miR-135a-5p
- hsa-miR-135b-3p
- hsa-miR-144-3p
- hsa-miR-149-3p
- hsa-miR-1537-3p
- hsa-miR-154-3p
- hsa-miR-16-1-3p
- hsa-miR-16-2-3p
- hsa-miR-188-3p
- hsa-miR-191-3p
- hsa-miR-1915-3p
- hsa-miR-192-3p
- hsa-miR-195-3p
- hsa-miR-20a-3p
- hsa-miR-21-3p
- hsa-miR-2115-3p
- hsa-miR-215-5p
- hsa-miR-216a-3p
- hsa-miR-218-1-3p
- hsa-miR-223-3p
- hsa-miR-27a-3p
- hsa-miR-27b-3p
- hsa-miR-29a-3p
- hsa-miR-29b-1-5p
- hsa-miR-29b-2-5p
- hsa-miR-29c-3p
- hsa-miR-3074-3p
- hsa-miR-3118
- hsa-miR-3119
- hsa-miR-3121-3p
- hsa-miR-3128
- hsa-miR-3130-3p
- hsa-miR-3148
- hsa-miR-3158-3p
- hsa-miR-3163
- hsa-miR-3171
- hsa-miR-3183
- hsa-miR-323b-3p
- hsa-miR-338-3p
- hsa-miR-34b-3p
- hsa-miR-3681-3p
- hsa-miR-369-3p
- hsa-miR-373-3p
- hsa-miR-374a-3p
- hsa-miR-374b-3p
- hsa-miR-4297
- hsa-miR-4318
- hsa-miR-485-3p
- hsa-miR-487a-3p
- hsa-miR-491-3p
- hsa-miR-493-3p
- hsa-miR-495-3p
- hsa-miR-502-3p
- hsa-miR-513a-3p
- hsa-miR-514a-3p
- hsa-miR-514b-3p
- hsa-miR-548c-3p
- hsa-miR-548d-3p
- hsa-miR-550a-5p
- hsa-miR-551b-3p
- hsa-miR-556-3p
- hsa-miR-577
- hsa-miR-580-3p
- hsa-miR-583
- hsa-miR-590-3p
- hsa-miR-593-3p
- hsa-miR-605-5p
- hsa-miR-607
- hsa-miR-616-3p
- hsa-miR-644a
- hsa-miR-661
- hsa-miR-767-3p
- hsa-miR-892a
- hsa-miR-9-3p
- hsa-miR-943
- hsa-miR-944

microRNA set: MBTD1
